Organism: Saccharomyces cerevisiae S288C
Source: Gene Ontology annotations
Aspect: molecular function
Evidence codes: IDA direct assay

Genes annotated directly (1):
- BRO1 (Bro1p): enables, IDA (has input DOA4) PMID:17446860

GO term: deubiquitinase activator activity
Binds to and increases the activity of a deubiquitinase.
Identifier: GO:0035800
Parent terms: is a peptidase activator activity
